Organism: Pseudomonas aeruginosa PAO1
Source: Gene Ontology annotations
Aspect: biological process
Evidence codes: IBA biological aspect of ancestor; IC inferred by curator; IEA electronic annotation

Genes annotated directly (3):
- PA3800 (outer membrane protein assembly factor BamB): involved in, IEA
- PA2543 (hypothetical protein): involved in, IC
- PA2045: involved in, IBA

Genes annotated directly: involved in, IBA; IEA (4):
- bamD
- omlA (outer membrane lipoprotein OmlA)
- opr86 (outer membrane protein Opr86)
- PA5568 (inner membrane protein translocase subunit YidC)

GO term: protein insertion into membrane
The process that results in the incorporation of a protein into a biological membrane. Incorporation in this context means having some part or covalently attached group that is inserted into the the hydrophobic region of one or both bilayers.
Identifier: GO:0051205
Synonyms: integral membrane protein localization; integral membrane protein positioning; membrane protein localization; membrane protein positioning; protein-membrane insertion
Parent terms: is a establishment of protein localization to membrane; part of intracellular protein localization; part of membrane organization
